GO term: BH3 domain binding
Species: Caenorhabditis elegans
Database: Gene Ontology annotations
Description: Binding to a BH3 protein domain, present in Bcl-2 family members. The BH3 domain is a potent death domain and has an important role in protein-protein interactions and in cell death.
Identifier: GO:0051434
Parent terms: is a BH domain binding; is a death domain binding
Aspect: molecular function
Evidence codes: IPI physical interaction

Genes annotated directly (1):
- ced-4 (Cell death protein 4): enables, IPI with UniProtKB:P03246 PMID:9742122
